Transcription factor: ZNF347 (zinc finger protein 347)
Species: Homo sapiens
Database: ChEA3 tissue library, colon
Content: genes co-expressed with the factor in samples of this tissue

Co-expressed genes (300):
ZNF506, ZNF665, CA5A, ZNF793, GABPB2, RPS6KA5, LRRC57, TAF8, ZBTB8A, GRAMD4P3, KCNJ6, HELB, ZNF70, ADAMTSL3, ZNF383, RP11-307A17.2, ZNF850, SLC35E3, ZNF554, ZNF26, C15orf40, TMEM192, ZNF426, ZBTB8B, MYLK3,
YIPF4, C5AR2, TSPAN10, WDR31, CTD-2521M24.4, ASTN2, KIAA1328, CNKSR3, RP11-536C10.3, RNF115, SAG, ATXN3, TMEM212, AC073065.3, CFAP97D1, MAB21L3, AC110926.4, AGO3, IGHVII-30-43, TRIM72, XPNPEP3, ZNF66, METTL21A, RP11-153I24.5, ZNF556,
NEDD4, WDPCP, RP11-570L14.1, TMEM45A, LRCH3, CRX, GEMIN6, ZNF726, ZNF766, ZNF8, RP4-701O16.5, RP11-124D2.7, FAM221A, SHISA9, ZNF382, ZNF490, ZNF527, MPV17L, FUT8, ZNF585B, MTO1, ZBTB25, FAM228B, ASB3, IRGQ,
ZNF791, CTC-539A10.7, KPNA5, CCDC125, CDHR4, CFAP54, ODF2L, SVOP, ZNF283, NPFFR1, GTF2IRD2, AL354828.1, SFT2D2, TRIM73, CCDC122, PGBD4, SLC27A5, WTIP, HNRNPA1P40, SLC36A2, DNAAF1, ARL10, CFAP74, FTO, RP11-586D19.1,
RP11-331G2.6, ZNF891, PCDHGA6, AP1M1, AS3MT, HNRNPA1P54, ZNF90, PCDH11Y, AC111200.2, MLANA, CEACAM22P, ZNF713, E2F3P2, AC005176.2, CYP3A43, GOLGA6L22, P2RX5-TAX1BP3, ZNF431, SSTR2, MROH7, HEMK1, NKAP, CCDC90B, RIMS2, STAC2,
USP8, SLC26A8, ZNF765, XKR4, ZNF445, FAM153CP, RP11-566K19.12, MORC4, BORCS8, KYNU, ZNF101, TMEM182, SCAND2P, HTN3, TTC7B, KCNB1, NANOG, ZSCAN30, RILPL2, ATP6V0A2, FLG2, INTU, FRK, USP33, AL136097.1,
ZFP14, NME7, ZNF583, PCSK5, RP11-208P4.1, SOD2, KCNG4, RIPPLY3, FRRS1L, RP11-47I22.4, FSIP2, TERB1, HAP1, ATP9B, ORAI2, C2orf81, C12orf76, SEPTIN7P2, LAMB4, CLN5, CYSLTR1, DNAL1, GFOD2, TMEM116, LYRM4,
ZNF562, FAM241A, MIPOL1, TCF23, CYP4F8, LIN28A, RPAP2, ZNF677, RP11-77H9.1, HMGB1P39, ZNF844, SCAI, OPA3, RP11-10O17.1, RP11-624J6.2, KCNE4, ZNF788P, OLA1P3, AC019109.1, PGM5P2, HTN1, PKD1L2, MORN3, CYB5R5, ZNF843,
GPR82, LDHBP1, RPP14, CSPG4P12, TRMT9B, AC004813.1, RP11-169L17.3, STK33, CHST12, FAM74A4, RILPL1, CA5B, CTC-281F24.3, ABCA13, DENND2C, SMAD2, RNF222, FAM227A, KLRD1, RP11-15G8.1, CACNA1A, CFLAR, RP11-231P20.2, RAD51D, ZNF774,
CIMIP5, KIF6, MCF2L2, ZNF605, MAS1, CCNB3P1, SBF2, TRUB2, AF111168.1, ORC4, HYPK, ACBD7, CYP1A2, ZNF670-ZNF695, SCD5, CATSPER2, DMC1, TRIM41, SLC25A16, GPALPP1, ZNF264, SLC60A2, HOOK3, C8orf34, PDE6A,
IAPP, AL023806.1, AP4S1, GALR1, CACNG8, PPIAL4G, BLOC1S6, REXO1L1P, AC017081.1, AC017081.3, LYRM7, PRSS27, RP5-1000K24.2, KIAA2012, RHD, PXMP4, ST3GAL2, NIFKP4, MYT1L, MTRFR, C4orf36, DNAJC10, AACS, PSMD9, FBXO48,
LDHAL6CP, AC109486.1, DDX25, RPS6P20, KIR3DX1, CTRC, SLC4A5, DAND5, YWHAQP5, KCNK6, ADGRD2, ADAM32, SLC4A8, HINFP, ZNF419, MAP1LC3C, SYT5, MRPS17P1, EYS, RBM22P2, ZNF483, HERC4, CCDC30, ZNF829, TYW5
